microRNA set: positive regulation of RNA binding (GO:1905216)
Species: Homo sapiens
Database: miEAA, GO Annotations indirect mature

microRNAs (5):
- hsa-let-7a-5p
- hsa-let-7e-5p
- hsa-miR-192-5p
- hsa-miR-215-5p
- hsa-miR-26b-5p
